mesodermal cell fate specification (GO:0007501)
Drosophila melanogaster, FlyEnrichr library GO Biological Process GeneRIF Predicted zscore

Set type: genes predicted for the term from their co-expression with genes already linked to it

Genes (46):
Trf2, Atac2, Snoo, trn, Su(var)3-9, Fak, aop, rib, robo2, CycY, gsb, tsh, Ino80, ptc, how, grn, jing, Antp, Doc3, S, Toll-6, CrebA, Pabp2, Traf4, comm,
Delta, dan, TBPH, Mkp3, Notum, nmo, nkd, Cap-H2, fs(1)h, robo1, hth, Trl, Hipk, tara, Src42A, kuz, S6kII, lmd, Lam, Magi, HDAC4
